GO term: endosomal transport
Species: Dictyostelium discoideum
Database: Gene Ontology annotations
Description: The directed movement of substances mediated by an endosome, a membrane-bounded organelle that carries materials enclosed in the lumen or located in the endosomal membrane.
Identifier: GO:0016197
Synonyms: endosome localisation
Parent terms: is a vesicle-mediated transport; is a intracellular transport
Child terms with annotated genes: endocytic recycling (16); endosome transport via multivesicular body sorting pathway (16); retrograde transport, endosome to Golgi (36); vesicle-mediated transport between endosomal compartments (3)
Aspect: biological process
Evidence codes: IBA biological aspect of ancestor; IEA electronic annotation; IGI genetic interaction; ISS sequence or structural similarity

Genes annotated directly (5):
- DDB_G0282421 (hypothetical protein): involved in, IEA; IBA
- vps4 (AAA ATPase domain-containing protein): acts upstream of or within, ISS | involved in, IBA
- myoB (class I myosin): involved in, IGI with myoA PMID:10973992
- DDB_G0270428 (hypothetical protein): involved in, IEA; IBA
- myoA (class I myosin): acts upstream of or within, IGI with myoB PMID:10973992

Genes annotated directly: involved in, IBA (12):
- bloc1s1 (GCN5-like 1 domain-containing protein)
- bloc1s2 (biogenesis of lysosome-related organelles complex-1, subunit 2)
- cpras2 (Ras GTPase domain-containing protein)
- DDB_G0282233 (hypothetical protein)
- DDB_G0283001 (hypothetical protein)
- DDB_G0283355 (hypothetical protein)
- DDB_G0285113 (hypothetical protein)
- DDB_G0287325 (hypothetical protein)
- DDB_G0289943 (armadillo-like helical domain-containing protein)
- rabJ (Rab GTPase)
- rabP (Rab GTPase)
- vps16 (hypothetical protein)

Further genes annotated to more specific terms (60):
- rab7A (Rab GTPase)
- vps55 (vacuolar protein sorting 55 family protein)
- DDB_G0279477 (hypothetical protein)
- DDB_G0274803 (hypothetical protein)
- DDB_G0282873 (RNA recognition motif-containing protein RRM)
- vps35 (vacuolar sorting protein 35)
- rab6 (Rab GTPase)
- DG1122 (E set domain-containing protein)
- wdr91 (WD40 repeat-containing protein)
- vps29 (metallophosphoesterase domain-containing protein)
- trappc2 (trafficking protein particle complex subunit 2)
- vta1 (hypothetical protein)
- vps54 (vacuolar protein sorting 54 family protein)
- trappc10-2 (trafficking protein particle complex subunit 10)
- DDB_G0285943 (lung seven transmembrane receptor family protein)
- DDB_G0293284 (hypothetical protein)
- DG1104 (DmX-like protein)
- DDB_G0278227 (hypothetical protein)
- tom1 (GAT domain-containing protein)
- vps24 (SNF7 family protein)
- DDB_G0273559 (hypothetical protein)
- vps26 (vacuolar protein sorting-associated protein 26)
- DDB_G0287445 (hypothetical protein)
- vps46 (SNF7 family protein)
- vps52C (Vps52 / Sac2 family protein)
- DDB_G0281891 (RabGAP/TBC domain-containing protein)
- vps20 (SNF7 family protein)
- DDB_G0280921 (Phox domain-containing protein)
- vps2B (SNF7 family protein)
- tmem50 (TMEM50 family protein)
- DDB_G0273473 (hypothetical protein)
- vps32 (SNF7 family protein)
- DDB_G0281353 (hypothetical protein)
- trappc2l (trafficking protein particle complex subunit 2-like protein)
- vps28 (vacuolar protein sorting 28 family protein)
- vps25 (vacuolar protein sorting 25)
- vps5 (Phox domain-containing protein)
- vps60 (SNF7 family protein)
- DDB_G0285711 (hypothetical protein)
- vps36 (vacuolar protein sorting 36)
- alxA (ALG-2 interacting protein X)
- DDB_G0285813 (hypothetical protein)
- rab14 (Rab GTPase)
- DG1039 (MPN/PAD-1 domain-containing protein)
- DDB_G0284213 (hypothetical protein)
- DDB_G0278601 (RabGAP/TBC domain-containing protein)
- vps52B (Vps52 / Sac2 family protein)
- DDB_G0285655 (hypothetical protein)
- vps52A (Vps52 / Sac2 family protein)
- vps22 (EAP30 family protein)
- DDB_G0285901 (Vps53-like domain-containing protein)
- DDB_G0284973 (hypothetical protein)
- DDB_G0292878 (hypothetical protein)
- DDB_G0293128 (hypothetical protein)
- vps2A (SNF7 family protein)
- trappc10-1 (trafficking protein particle complex subunit 10)
- prpf4B (DYRK family protein kinase)
- DDB_G0290629 (hypothetical protein)
- DDB_G0281709 (hypothetical protein)
- DDB_G0276221 (hypothetical protein)
